Set: C16orf70
Species: Homo sapiens
Database: Harmonizome dataset Pathway Commons Protein-Protein Interactions
Description: chromosome 16 open reading frame 70.  (NCBI Entrez Gene Database, 80262)
Link: http://www.ncbi.nlm.nih.gov/gene/80262
Set type: interacting protein
Association: protein-protein associations from low-throughput or high-throughput protein-protein interaction data
Measurement: association by data aggregation

Genes (7):
SERPINB6, NRF1, CASK, ATXN3, KIF17, APP, UBC
